Multiple exostoses
Homo sapiens, Human Phenotype Ontology gene annotations

Presence of more than one exostosis. An exostosis is a benign growth the projects outward from the bone surface. It is capped by cartilage, and arises from a bone that develops from cartilage.

Identifier: HP:0002762
Parent terms: is a Exostoses
Child terms with annotated genes: Multiple long-bone exostoses (3); Multiple digital exostoses (1)

Genes with this phenotype in their diseases (6):
- ALX4 (ALX homeobox 4): Enlarged parietal foramina (ORPHA:60015, very rare)
- EXT1 (exostosin glycosyltransferase 1): exostoses, multiple, type 1 (OMIM:133700, 38/38)
- EXT2 (exostosin glycosyltransferase 2): exostoses, multiple, type 2 (OMIM:133701, 17/17)
- MSX2 (msh homeobox 2): Enlarged parietal foramina (ORPHA:60015, very rare)
- PTPN11 (protein tyrosine phosphatase non-receptor type 11): metachondromatosis (OMIM:156250, 12/12)
- SHOX (SHOX homeobox): Leri-Weill dyschondrosteosis (OMIM:127300)

Further genes annotated to more specific terms (2):
- RAD21 (RAD21 cohesin complex component)
- TRPS1 (transcriptional repressor GATA binding 1)
